# preparation

Organism: Homo sapiens
Source: Harmonizome dataset GeneRIF Biological Term Annotations
Set type: biological term
Association: gene-biological term associations from literature-supported statements describing functions of genes
Measurement: association by literature curation

Genes (34):
LYZ, RB1CC1, TK1, ESRRA, CYP3A4, PGF, FURIN, MAPK14, GSTM1, CHEK1, NPY2R, MAPK1, GDAP1, DCN, BDNF, CXCL8, MS4A1, RPS6KA1, CYP2C9, STAT3, CRCP, IL1RN, SELE, VWF, STAT1,
EGFR, S100A11, PLEC, OXTR, TP53, BRAF, MAPK3, SERPINH1, IL1B
